ZNF75D (zinc finger protein 75D)
Homo sapiens, ChEA3 tissue library, heart

Content: genes co-expressed with the factor in samples of this tissue

Co-expressed genes (300):
ZNF14, ZNF790, MORC3, THAP9, LONP2, NAB1, ZBTB1, RP11-705C15.2, EDRF1, ZNF44, ZNF615, ACVR2A, KAT6B, GPATCH2L, ZNF487, SETMAR, CUL5, HDAC9, ARSD, DOP1A, HLTF, RP11-1023L17.1, ZNF433, CREB1, LMBR1,
TTC21B, EFCAB13, PEX1, ZNF304, NPHP3-ACAD11, CCDC171, ZNF736, USP6NL, FAM13A, MFAP3, LRRC37A17P, POLR2B, ZNF275, PTPRK, ZNF529, DPY19L4, ZNF333, THUMPD3, MCPH1, SCAND2P, PUS7L, ZNF354C, ZNF776, FBXL2, PIBF1,
ZNF429, WARS2, ZNF12, RAB11FIP2, ARMCX3, ZNF211, RIC1, AGGF1, DMAC2L, ZNF470, DHX29, KRABD5, FAM168A, ZNF133, ZNF549, MIA2, SPTY2D1, GANC, ZNF573, CCDC88A, ZNF140, DMXL2, METTL6, MIER3, NMNAT1,
ITSN2, ZNF322, GNB4, ZNF546, NHLRC3, ATF2, MAGI2, INO80D, MFSD11, CHM, AP5M1, QTMAN, ASXL2, ZNF22, CSNK1A1, ZFX, FBXO25, ZNF256, ZNF721, ZNF37BP, DTWD1, RAD50, ZNF37A, ATOSA, ERCC8,
ZNF780B, CDC40, ZNF420, DENND6A, GUCY1A2, POLK, SAP30, ZNF225, ZNF717, WRN, STAG1, UHRF2, DNM1P46, ZRANB1, ZNF28, ERAP1, UBE2Q2, STX17, YY1, ULK2, EFHC1, ZBTB35, GTF2IRD2B, TMEM260, DNAI4,
ZNF79, MMAA, ZFYVE16, EIF2AK3, ZNF480, ARHGAP11B, SLC38A9, ZNF548, HEATR3, METTL15, TTC3P1, ZNF197, KLF12, HDX, CTD-2554C21.2, ZNF17, PNRC2, COG8, MTERF1, MYO9A, ELOA, ZNF543, DIS3L, APPBP2, ANKFY1,
TULP4, ZNF599, DHX57, STARD13, WASHC2C, MKLN1, CASP7, CCDC127, ZNF33A, PARP4, ZNF614, NBPF14, CFAP44, TBC1D32, STXBP4, RP11-33B1.1, LSM11, ZNF563, ODAD1, CACNB2, RELCH, NAALADL2, CNTLN, VPS54, BIRC6,
NSUN3, ZNF132, KRIT1, SAMD5, RP5-1021I20.4, AASDHPPT, FAM216A, ERCC6L2, ZNF816, LTN1, ASCC1, FRMD5, PCDHB11, ZNF224, CTD-2245F17.3, ZNF880, CEP170, CRPPA, WDFY3, ULK4, CEPT1, ZNF570, RP11-98J23.2, ZNF154, SUZ12,
LCORL, RP3-449O17.1, OSGEPL1, ABCB4, ANKRD36C, FBXW11, TMF1, EXD2, BRINP3, ARRB1, ITCH, NSD3, ZMYM4, GAS2, SCAF11, ARMCX4, MBOAT1, CCT6A3P, CRNKL1, CAPN7, ZNF701, ZNF829, IBTK, MED6, C5orf34,
KIAA1143, RP5-994D16.11, SNX16, ZNF141, ATP11B, DIS3L2, ZDHHC17, LRRC37A, MCM3AP, KIF13B, CCDC102B, SLC13A4, SNX13, ZSCAN5A, KDM4C, PPP1R3B, BET1, PDP2, SMIM8, TRIM23, ZNF772, LRRC58, TMEM26, TBC1D19, ZNF184,
IFT38, ARK2N, CDKL5, SHLD2, ZNF343, WDR89, ZNF595, NAF1, PIK3CA, TLN2, SMAD5, ARFGEF1, MTMR12, ARL10, ZKSCAN7, KRABD4, LZIC, ELF2, SUZ12P1, ZSCAN32, MPDZ, FANCC, ZNF845, PRDM4, ALG14,
SETX, ACBD6, THUMPD1, NBPF26, ZNF254, TBC1D5, HYCC2, OBI1, GPRASP3, ATAD2B, NBAS, RICTOR, RP11-488L18.4, ZNF594, ABRAXAS1, GUSBP1, ZNF248, GPATCH2, USP3, INTS3, EEF2K, MTO1, RSRC1, CLUHP3, CCNT2
